Gene list: regulation of neurotransmitter transport (GO:0051588)
Species: Danio rerio
Database: FishEnrichr library GO Biological Process 2018
Set type: genes annotated to a Gene Ontology biological process

Genes (14):
mctp2a, cplx4c, cplx3b, cplx4b, si:ch211-81a5, mctp2b, cplx4a, trpm7, LOC563082, cplx3a, mctp1b, cplx2, mctp1a, cplx2a
